cellular response to triacyl bacterial lipopeptide
Sus scrofa, Gene Ontology annotations

Any process that results in a change in state or activity of a cell (in terms of movement, secretion, enzyme production, gene expression, etc.) as a result of a triacylated bacterial lipopeptide stimulus.

Identifier: GO:0071727
Synonyms: cellular response to triacylated bacterial lipoprotein
Parent terms: is a cellular response to bacterial lipopeptide; is a response to triacyl bacterial lipopeptide
Aspect: biological process
Evidence codes: IBA biological aspect of ancestor

Genes annotated directly (1):
- TLR1 (toll like receptor 1): involved in, IBA
